Gene group: Tachykinin precursors (TAC)
Species: Homo sapiens
Database: HGNC gene groups
Description: References: PMID:24382888.
Identifier: HGNC group 1901
Parent terms: subgroup of Neuropeptides

Members (3):
- TAC1 (tachykinin precursor 1)
- TAC4 (tachykinin precursor 4)
- TAC3 (tachykinin precursor 3)
